protein-dna complex subunit organization
Homo sapiens, Harmonizome dataset GO Biological Process Annotations 2015

Any process in which macromolecules aggregate, disaggregate, or are modified, resulting in the formation, disassembly, or alteration of a protein-DNA complex. (Gene Ontology, GO_0071824)

Link: http://amigo.geneontology.org/amigo/term/GO:0071824
Set type: biological process

Genes (140):
- MCM2 (minichromosome maintenance complex component 2)
- RPA3 (replication protein A3)
- KAT6A (lysine acetyltransferase 6A)
- H2AC25 (H2A clustered histone 25)
- NAP1L5 (nucleosome assembly protein 1 like 5)
- H2BC18 (H2B clustered histone 18)
- SOX9 (SRY-box transcription factor 9)
- TSPY4 (testis specific protein Y-linked 4)
- RAD52 (RAD52 DNA repair protein)
- H2BC5 (H2B clustered histone 5)
- STRA13
- CENPM (centromere protein M)
- GTF2H5 (general transcription factor IIH subunit 5)
- H1-6 (H1.6 linker histone, cluster member)
- H2BC15 (H2B clustered histone 15)
- GTF2A2 (general transcription factor IIA subunit 2)
- SMARCD1 (SWI/SNF related BAF chromatin remodeling complex subunit D1)
- CENPC (centromere protein C)
- SMARCD3 (SWI/SNF related BAF chromatin remodeling complex subunit D3)
- CHAF1A (chromatin assembly factor 1 subunit A)
- H1-3 (H1.3 linker histone, cluster member)
- HIRA (histone cell cycle regulator)
- TSPYL5 (TSPY like 5)
- KAT6B (lysine acetyltransferase 6B)
- ATRX (ATRX chromatin remodeler)
- H1-8 (H1.8 linker histone)
- CENPK (centromere protein K)
- SMARCD2 (SWI/SNF related BAF chromatin remodeling complex subunit D2)
- SHPRH (SNF2 histone linker PHD RING helicase)
- TAF7L (TATA-box binding protein associated factor 7 like)
- NAP1L4 (nucleosome assembly protein 1 like 4)
- H1-1 (H1.1 linker histone, cluster member)
- PIAS1 (protein inhibitor of activated STAT 1)
- PSME4 (proteasome activator subunit 4)
- TSPYL1 (TSPY like 1)
- BRDT (bromodomain testis associated)
- H2BC11 (H2B clustered histone 11)
- H1-0 (H1.0 linker histone)
- CENPO (centromere protein O)
- RUVBL1 (RuvB like AAA ATPase 1)
- TSPYL2 (TSPY like 2)
- SMARCC2 (SWI/SNF related BAF chromatin remodeling complex subunit C2)
- CENPW (centromere protein W)
- ANP32B (acidic nuclear phosphoprotein 32 family member B)
- NASP (nuclear autoantigenic sperm protein)
- TSPY2 (testis specific protein Y-linked 2)
- CABIN1 (calcineurin binding protein 1)
- SART3 (spliceosome associated factor 3, U4/U6 recycling protein)
- TSPY8 (testis specific protein Y-linked 8)
- RNF8 (ring finger protein 8)
- SETD2 (SET domain containing 2, histone lysine methyltransferase)
- HMGA1 (high mobility group AT-hook 1)
- SET (SET nuclear proto-oncogene)
- SYCP3 (synaptonemal complex protein 3)
- CENPL (centromere protein L)
- CENPT (centromere protein T)
- CHD5 (chromodomain helicase DNA binding protein 5)
- CENPV (centromere protein V)
- SMYD3 (SET and MYND domain containing 3)
- NAP1L1 (nucleosome assembly protein 1 like 1)
- CENPI (centromere protein I)
- SETSIP (SET like protein)
- SUPT16H (SPT16 homolog, facilitates chromatin remodeling subunit)
- MIS18BP1 (MIS18 binding protein 1)
- SOX12 (SRY-box transcription factor 12)
- H2BC21 (H2B clustered histone 21)
- H2BC3 (H2B clustered histone 3)
- RSF1 (remodeling and spacing factor 1)
- DACH1 (dachshund family transcription factor 1)
- CTCF (CCCTC-binding factor)
- CDC45 (cell division cycle 45)
- RAD51 (RAD51 recombinase)
- H2BC13 (H2B clustered histone 13)
- TAF1 (TATA-box binding protein associated factor 1)
- NAA60 (N-alpha-acetyltransferase 60, NatF catalytic subunit)
- UBN1 (ubinuclein 1)
- ZNHIT1 (zinc finger HIT-type containing 1)
- MACROH2A2 (macroH2A.2 histone)
- HMGB2 (high mobility group box 2)
- ARID1A (AT-rich interaction domain 1A)
- CENPH (centromere protein H)
- H2BC17 (H2B clustered histone 17)
- TAF1B (TATA-box binding protein associated factor, RNA polymerase I subunit B)
- HP1BP3 (heterochromatin protein 1 binding protein 3)
- TCF4 (transcription factor 4)
- H1-5 (H1.5 linker histone, cluster member)
- H1-4 (H1.4 linker histone, cluster member)
- IPO4 (importin 4)
- ARID2 (AT-rich interaction domain 2)
- SMARCA4 (SWI/SNF related BAF chromatin remodeling complex subunit ATPase 4)
- KNL1 (kinetochore scaffold 1)
- SMARCE1 (SWI/SNF related BAF chromatin remodeling complex subunit E1)
- SMARCA5 (SNF2 related chromatin remodeling ATPase 5)
- TSPYL6 (TSPY like 6)
- PAF1 (PAF1 component of Paf1/RNA polymerase II complex)
- CHAF1B (chromatin assembly factor 1 subunit B)
- DAXX (death domain associated protein)
- H2AB1 (H2A.B variant histone 1)
- HEY2 (hes related family bHLH transcription factor with YRPW motif 2)
- ASF1B (anti-silencing function 1B histone chaperone)
- POLR1E (RNA polymerase I subunit E)
- ASF1A (anti-silencing function 1A histone chaperone)
- BRD2 (bromodomain containing 2)
- HAT1 (histone acetyltransferase 1)
- CENPQ (centromere protein Q)
- RPA2 (replication protein A2)
- H2BC9 (H2B clustered histone 9)
- RBBP4 (RB binding protein 4, chromatin remodeling factor)
- CENPU (centromere protein U)
- PADI4 (peptidyl arginine deiminase 4)
- TSPYL4 (TSPY like 4)
- CENPA (centromere protein A)
- NFE2 (nuclear factor, erythroid 2)
- ANP32E (acidic nuclear phosphoprotein 32 family member E)
- H2BC26 (H2B clustered histone 26)
- SMARCB1 (SWI/SNF related BAF chromatin remodeling complex subunit B1)
- H2BW1 (H2B.W histone 1)
- NPM1 (nucleophosmin 1)
- RBBP7 (RB binding protein 7, chromatin remodeling factor)
- H1-10 (H1.10 linker histone)
- RPA1 (replication protein A1)
- NAP1L2 (nucleosome assembly protein 1 like 2)
- MIS18A (MIS18 kinetochore protein A)
- CENPP (centromere protein P)
- H2AX (H2A.X variant histone)
- HJURP (Holliday junction recognition protein)
- CENPN (centromere protein N)
- MACROH2A1 (macroH2A.1 histone)
- TAF7 (TATA-box binding protein associated factor 7)
- H2BC12 (H2B clustered histone 12)
- TNP1 (transition protein 1)
- SMARCC1 (SWI/SNF related BAF chromatin remodeling complex subunit C1)
- OIP5 (Opa interacting protein 5)
- NAP1L3 (nucleosome assembly protein 1 like 3)
- H1-2 (H1.2 linker histone, cluster member)
- H3-4 (H3.4 histone, cluster member)
- H2BW2 (H2B.W histone 2)
- H2BC1 (H2B clustered histone 1)
- H2BC14 (H2B clustered histone 14)
- ITGB3BP (integrin subunit beta 3 binding protein)
